Fc-gamma receptor III complex
Bos taurus, Gene Ontology annotations

A protein complex composed of an Fc-gamma RIII alpha chain and an Fc-epsilon RI gamma chain dimer with or without an Fc-epsilon RI beta chain and additional signaling components. The complex functions primarily as an activating receptor for IgG.

Identifier: GO:0033001
Synonyms: FcgRIII complex
Parent terms: is a Fc receptor complex
Aspect: cellular component
Evidence codes: IBA biological aspect of ancestor; IEA electronic annotation

Genes annotated directly (2):
- CD247 (CD247 molecule): part of, IEA
- FCER1G (Fc epsilon receptor Ig): part of, IBA; IEA
